Gene group: Unclassified cmgc kinases (CMGC-U)
Species: Drosophila melanogaster
Database: FlyBase gene groups
Identifier: FBgg0000237
Parent terms: subgroup of Cmgc kinases (CMGC)

Members (3):
- CkIIalpha (casein kinase IIalpha)
- Doa (Darkener of apricot)
- CG42366 (uncharacterized protein)
